Organism: Homo sapiens
Source: CellMarker 2.0
Tissue: Undefined
Condition: normal

Marker genes (3):
- CD24 (CD24 molecule): experiment (PMID 22161835)
- CD44 (CD44 molecule (IN blood group)): experiment (PMID 22161835)
- ITGA6 (integrin subunit alpha 6): reported as CD49f; experiment (PMID 22161835)

Cell type: Side-population cell, Undefined
Papers: Canine mammary tumors contain cancer stem-like cells and form spheroids with an embryonic stem cell signature. The International journal of developmental biology 2011 (PMID 22161835)
